histone H3K23ac reader activity
Sus scrofa, Gene Ontology annotations

A histone reader that recognizes a histone H3 acetylated at lysine 23.

Identifier: GO:0140118
Parent terms: is a histone H3 reader activity
Aspect: molecular function
Evidence codes: IEA electronic annotation

Genes annotated directly (1):
- TRIM24 (tripartite motif containing 24): enables, IEA
